HUH-1
Homo sapiens, Harmonizome dataset Klijn et al., Nat. Biotechnol., 2015 Cell Line Gene Expression Profiles

cell line derived from liver (Cancer Cell Line Encyclopedia)

Set type: cell line
Association: gene-cell line associations by differential expression of gene across cell lines
Measurement: gene expression by RNA-seq

High expression (1030):
SPRYD4, MAIP1, RNF115, GLTPD2, ABCC2, ZNF746, HNF1A, MID1IP1, PUS1, SLC29A3, PTGR1, ALDH8A1, ZNF408, DAZAP2, PSMD9, PRG4, RAB5IF, SETD1B, TGIF2-RAB5IF, SEC16B, ALDH3A2, ACMSD, RBM19, GCN1, DNAH12,
CCDC97, RPS26, ABCB6, HPD, NSUN3, MYBBP1A, ACADVL, PELP1, GLYCTK, ZNF142, ETFB, TRIM16L, PBLD, IL17RE, VPS13D, OSGIN1, DDX51, TBC1D12, SFXN5, PGD, POLR3C, TMEM220, EME2, AFG2B, FRK,
IFRD2, JAKMIP3, DDX54, PALS2, HHIPL2, SLC30A3, NMB, SACK1G, CNPY2, MED11, SLC5A10, AKR1C3, ENTPD5, CLUH, FTH1P3, SMCR8, TP53I3, GCLM, NHEJ1, HGD, ECE2, SCAND1, IKBKG, NOC4L, RNF167,
NEIL3, TALDO1, SF3B4, CIDEC, MPC2, GPATCH4, GATM, DNTTIP2, UBL4A, RAB35, PSMB5, ABHD4, VSIG10L, LOC100133286, MYO19, SLC23A1, SENP3, SERPINF2, CDAN1, MAP2, MON1A, TRPV1, NME6, ZGPAT, CBR1,
TSPAN7, OGG1, LOC100507002, DHX34, METTL13, UPB1, RPAP1, AQP11, G6PD, CLDND2, TMEM11, ZNF335, SPOUT1, ZNF777, BCS1L, DNAJC11, CABYR, SPATA25, ATE1OSP, SLC38A6, ADCY10, REXO4, TPGS1, OVCA2, NLE1,
AIFM2, C12orf43, ATE1, RPL13P5, MPDU1, NRCAM, SLC35G1, UBALD1, PFN1, DPH1, TBC1D13, EPHX1, RBM42, ATG101, SGK2, TUSC2, ENDOG, FTL, RFFL, ABHD16B, SQSTM1, OAZ3, IDH1, MIR324, WDR81,
FMO5, AAMP, SLC26A1, DPH2, UQCC5, SRC, PRRC2C, NR1I3, SFSWAP, SMG5, C1orf220, BUB1B, CFAP73, KHK, CCT3, UGDH, CS, RAD51L3-RFFL, CACNA1G, THAP3, GPI, GMPPB, GLA, SNORA59A, DRG2,
NDUFS1, ZFAND2A, PDE12, CTDNEP1, TRIM54, TOMM40L, MRPL9, ANG, NUP35, ETFA, CTU1, ADORA2A-AS1, CDHR5, KEAP1, BANP, RRP12, CEBPA, CDHR2, C8G, LOC100506596, MYG1, BAG2, NABP2, C17orf107, U2AF2,
HMOX1, SLC8B1, NAGPA-AS1, UNKL, DMAP1, LINC02693, PMF1, SLC25A44, AGMAT, ME1, ARMC7, AKT1S1, EMC6, CC2D2B, SLC25A10, PSMB6, SPSB2, SYT2, SURF6, EEIG1, PKIB, OPLAH, AMT, SRXN1, DNAJB4,
SLC61A1, LINC00482, PHRF1, TSR1, RPEL1, MTG2, HYPK, ECHS1, LSG1, VTN, PEBP1, DUS3L, OTUD7B, GPS2, RN7SL1, ZNF787, TIMM22, TIMM13, LOC100294033, MPZ, RNF25, ZMYND15, C2, HSD3B7, TYW5,
TARBP2, EIF3A, SNORD49A, NOP9, FBXO30, MRPS12, CERS2, NUP62, IMPA2, TWNK, ZFYVE19, PQBP1, SAFB2, TACC2, ZSCAN31, MYO1B, RBM14, KMT2B, AKAP10, NME4, CTNS, PMF1-BGLAP, LOC100294362, PTGES2, KLB,
ARAF, TCAF1, MRPL41, NOP2, TOP3A, RAN, CP, METTL1, SHROOM1, NME3, KLHL31, EP400, GCLC, PEPD, SNHG7, DDX3X, SNORA17B, ZNF576, SIRT6, MRPS2, TRIM16, PAOX, ACIN1, STBD1, TRAIP,
TCTA, POP5, SHTN1, RDH5, DDX27, CYB561D2, FAM47E-STBD1, HTATIP2, PANX2, SNORD49B, TTC23, AGPAT2, CREG1, ZNF726, CDK5RAP1, URM1, C2orf72, PIAS4, MBLAC1, PCBD1, NGDN, SDHAP1, EHHADH, SLC25A18, CYP1A1,
DHRS11, POR, LOC100287049, ADAT3, GALK1, HKDC1, PRCC, TM4SF19, ORC1, EOLA2, NPC1L1, CHD1L, NCF2, BICDL1, ULK1, RRS1, MSTO1, RAD51D, TM4SF19-DYNLT2B, FANCM, SNORC, TDP2, MIR3610, CHRNE, MRPS34,
RAB10, NELFCD, KPTN, FAM174C, FRRS1, P2RX5-TAX1BP3, APOC1, DUSP12, SNORD32A, RNF213, MEX3D, LAGE3, TMT1B, IMPDH1, MED16, SNRNP70, ACAA1, CCDC150, EGLN2, RNF34, TPM3P9, SPATS2L, PDZK1, NAGPA, ORAI1,
B9D1, LASP1, NDUFS2, MIR1226, SNORD33, ALAS1, ATIC, PIGC, PTCHD3P1, EDC3, PECR, ZNF444, ZNF628, PLPP1, TUBA4A, MRPL43, TTLL4, PDCD11, RITA1, DSTNP2, SHMT1, PEMT, FBXO22, FBXO22-AS1, VPS18, GPER1,
TBK1, SPR, MYO15B, SORD, TMPRSS9, AURKB, WDR62, HASPIN, TKT, LYSMD4, MACIR, COX6A1, ATP6AP2, ASL, ANKS3, PLBD2, MYPOP, LOC100288846, ASF1A, NDUFB11, ABCC6, LOC284009, METTL17, ADRM1, GEMIN4,
BAX, PA2G4, UBB, TBL3, SLC23A3, NUDT17, UCK2, SMAGP, SLC38A7, LOC440600, HPX, H3C2, EID3, PRDX6, NEURL4, NOL9, CYP3A5, ARRB2, NEB, ABCD3, SPRN, PALLD, SNORD55, ZNF526, SPSB1,
USP15, TRIM24, ANKRD34A, MTG1, VPS9D1-AS1, NEURL2, NCKIPSD, GTF3C5, DENND10, FLVCR1-DT, RCC1L, SUV39H1, PKLR, MIR570, KIF21A, MIA2, HHEX, SCAMP4, NCDN, HAUS2, LSMEM2, KCNJ14, TMEM14A, S100A6, RAP1GAP,
TSTD3P, NOP10, XYLB, IRF2BP1, EDC4, TRNP1, SNORD88B, SLC18B1, MTF1, PRPF6, LOC100506282, PNKD, MED9, MTMR11, PRKAR2A, MAPK7, POLR2E, DND1, RPUSD1, SMPD5, KLHDC4, LOC100335030, LIX1L, RIT1, HYAL3,
WDR4, ATG9A, PRR22, COPS3, NPR2, SFT2D2, SCAMP3, C5, LGALS4, CHUK, RPE, GALT, IDH3G, CISD3, ITIH4, MED8, SLC26A6, AJUBA, EIF6, MAT2A, AKR1B1, METTL3, HYI, UBQLN4, DOHH,
SERF2-C15ORF63, DDC, TLCD4-RWDD3, VIL1, CMTM8, SPATA2, ALKBH5, FZD5, LOC652276, FITM2, SRP14, KIF1C, RNA28S5, LOC399900, GPD1, MIR3658, RAB4B-EGLN2, HACE1, TOMM40, ALG3, TXNRD1, AMDHD2, KCTD21-AS1, CFAP157, LOC124685,
MTMR10, USP22, RMDN3, SLC67A1, CPS1, COA7, TUBGCP2, PC, ELAC2, COX10, LRRC37A6P, NLN, TLCD3A, GMPPA, FAAP24, ZBTB20, SIGMAR1, SPRYD3, IL17RC, GPX4, L3HYPDH, LOC283335, LOC100506922, SELENOP, DNAPTP3,
ANKAR, ZNHIT2, RABL6, TMEM208, MIR1282, UBA1, MFAP1, APOM, OVGP1, DHX33, TM9SF1, UMPS, ZNF674-AS1, GPX2, TSKU, RNF138P1, PTRH1, SH3BGRL2, USF1, SENP3-EIF4A1, DDX31, SCARNA17, TNPO1, SLC67A1-AS, DXO,
CCDC142, WDR75, ORMDL2, ARIH2OS, CDK4, SLC27A5, PRKAR1B, IRAK1, MRGBP, SDHC, ZNF598, SNAPC4, NR2C1, RNASE4, HSPA1L, CCDC22, CGREF1, TSSC4, MPST, MCRIP2, MSTO2P, LOC407835, DRC1, SNORD48, POLRMT,
MIR555, RARB, ACTR3C, CDR2L, CRK, DKC1, H2AC6, HDGF, RRP9, SPECC1, CYP20A1, ITPKA, LRRC56, MRPS11, CTSC, KAT2A, AAR2, ZNF235, CLDN1, GORASP2, NOL12, MRM3, ZNF674, CTSL, FLAD1,
TSACC, KRABD4, IL6R, AMDHD1, RHOU, IMP4, CD160, THTPA, COA4, LRRC28, IL32, MIGA2, CCDC61, THAP8, RBM14-RBM4, WASHC2C, GPATCH3, MIR1229, MRNIP, KCTD21, HCFC1, C1QBP, MRPL55, ESPL1, IDNK,
EHHADH-AS1, AKIRIN2, CAMK1, RASD1, HSPBP1, FUCA2, UROD, GLMP, UQCC4, RILP, LOC730081, CIDEB, GSTA4, EOLA1, SOAT2, LINC01134, CCNT2-AS1, CDC34, LOC100507412, TYRO3, MON2, RNF10, ECH1, DCAF8, TRIP6,
NOP16, LOC100507053, PHETA1, PRDM10-DT, NUP107, SLC27A4, MIR1909, ATP9B, CENPV, SLC35D1, GRWD1, PCYT1A, UXT-AS1, CCDC152, FLCN, THOP1, GNL3L, KLHL20, POLR1A, RFC5, PFAS, ZNF500, NOSIP, WASH3P, EMC4,
EDF1, SCCPDH, CYB5D1, IRGQ, UFC1, SEMA4G, WRAP53, DHX30, SLC35C1, TRIM27, KRT10, PHPT1, MOV10, SLC5A6, ABCF3, DECR2, SMG1P7, TLCD4, ZNF740, NDOR1, TOLLIP, ZNF30, NOLC1, GPR157, ZNF341,
CASK, MCU, MYBL2, DANCR, PFKFB3, SNORD35A, KIAA0319, PLIN5, SMUG1, ORC2, GCHFR, GEMIN8P4, MAFG, MAP2K2, POGK, LOC728752, PEX39, PDCD2L, ZSCAN2, NOL6, COA3, GEMIN7, DMAC2L, MINK1, SEC13,
CCDC86, PGBD2, PWWP2B, PTPN23, ZNRD2, ATXN7L2, MAGIX, POTEJ, JADE3, ANAPC5, DNPH1, TRUB2, JMJD4, TAX1BP3, KLHL3, RPP40, BTD, ZNRF2P1, SYS1, NCLN, MEGF9, CLPB, POTEF, DUS1L, LEO1,
SLC48A1, GPHRA, GTF3C6, SNORD104, EFCAB12, RRP8, QPRT, SEC23A, KDM6A, LINC00526, THEM4, SPSB3, IPO4, PCED1B, HIBCH, INO80D, MRPL28, SURF2, LRP4-AS1, ATP5F1B, EXOSC4, POTEI, BLOC1S1-RDH5, SZT2, KLHL18,
VRK3, VMO1, GSTM3, LOC389831, CTDSP1, RPP25, SNORA41, SNORD34, REXO1, SNORA2C, SRM, LRRC61, PLXNC1, RND1, ID1, SF3B5, HJURP, ZC3HAV1, RPSAP9, LOC728613, PRELID1, ABCC5, ALKBH2, MIR3615, LBX2-AS1,
PIPSL, ESYT1, CXCL16, TSR3, ZC3H15, PRDM11, RUSC1, PSMB3, BDP1, CFAP126, RPS6KL1, ZNF286B, UTP25, LMTK2, FOXD2, BAHD1, AOX1, CLCN2, RNF103, COA6, YJU2, NPL, TOX4, GALK2, MSRB1,
DNAJA3, SIRT4, CPED1, ARHGAP42, CNOT9, GOLGA8B, PSMC4, GALR2, ADORA2A, FLNB, PAF1, CPPED1, APEX1, MRPS5, DQX1, PRR13, INPP5A, NOP58, REPIN1, TRIM56, CCDC9, FGFR4, GPKOW, LOC100508782, ADI1,
PRDM15, SLC25A38, UBIAD1, RNU2-2, PRPF31, BRMS1, E4F1, BCCIP, SAMD10, RNU2-1, PPARA, ANKFY1, NRG4, GOLGA2P5, NCOA5, RAB40B, GOLGA8A, TMED5, LOC100130093, ZZEF1, EIF5A, PHF23, ANKRD52, VAMP1, ABHD2,
NUP214, FLNB-AS1, SERF2, GLUD2, NQO2, SNHG9, CIDECP1, SNORD1C, USP36, POLR3B, TMEM44-AS1, TMUB1, MRPS21, NAALADL1, SNORA71C, SNORA63, SOD2, APOE, KCTD15, WDR12, UBAP2L, ABHD3, MRPL44, PPIF, SPHK2,
MGAT4B, INO80B, RLIG1, SLC39A1, C19orf48P, PCBP2, NR1H2, MBD6, ZHX2, RAB3IL1, DHRS7B, DNAJC17, EIF4A1, RYR3, TIRAP, AFG3L1P, MORC2, OXA1L, MIR1291, COLEC11, MZF1, SIRT7, INO80, SUPT5H, CACTIN,
MIR4745, MIR4690, NAA60, CTSA, NQO1, LOC100131132, RPL10, SNHG21, ARID5A, KALRN, IRAK2, EIF5AL1, SLC39A5, ZNF219, PLCD4, SGMS1, ADAMTSL5, SF3B1, ABLIM1, ELP5, PROS1, SCAF1, PCBP1, TERT, THUMPD3-AS1,
ZNF239, SETD9, LRP4, MIER2, NDUFS6, ZNF205-AS1, CEBPB, SLC16A13, STK32C, COQ4, TJAP1, BLOC1S1, RCE1, TEN1, CLIP2, HELLS, SMPD2, TEDC2, FKBP1B, GPR135, UNC45A, LOC100506302, SMURF1, ACOX2, TSFM,
SNORA29, RN7SL2, LEAP2, AKR7A3

Low expression (561):
NPHP4 CHMP4A LOC284023 TMED2 ZSWIM4 FBXL5 SLC45A4 RAB28 LOC100289495 ARID1A LMLN DENR CCNG2 PUM3 C4orf36 EVI5L TCTN1 PLGRKT LOC100287896 SPACDR PPP2R5C SLC12A2-DT SLC7A5P1 SLC25A36 BNIP3L
KDSR DISC1 TMEM128 PCYOX1L MED28 ZNF862 PIGP ANKLE2 ZC3H6 SLC12A2 NIPSNAP2 CCDC62 PEX6 C8orf58 BRD10 STK17B LOC100507071 LCORL SDHAF4 CCNI APOLD1 MTRFR NT5C1B-RDH14 STS UBALD2
CHSY1 TMED10 TSSK4 HVCN1 VPS4B ETAA1 LOC100129550 IFT80 CCDC25 ACTA2 SH3BP2 PRKX C9orf72 DCAF16 CETN3 GDE1 LOC374443 MBD5 ACYP2 GTF2H3 SPTLC2 DNAI7 LOC202181 MDP1 ETV6
CCDC192 WAC-AS1 IQCH ATP6AP1L DNAL4 STON1-GTF2A1L UBE2W ZCWPW1 NXPE3 RDH14 ATXN10 PUDP MBOAT2 RGS10 BST1 PSIP1 SRGAP3 TWSG1 MPHOSPH9 ODF2L RBIS ZNF117 CLEC2D MAGOHB SLC30A9
PEX2 LINC01061 POPDC2 LRRC70 HADH CCP110 LINC00471 DCAF5 HERPUD2 DOK1 XPO7 DGLUCY CCDC171 LOC100131655 SLC27A1 RSRC2 MAPK3 BTBD8 CRYZL1 KNTC1 IFI27 NBDY ITPKB ARL6IP4 RANBP6
PHC1 LOC100288842 LOC100507599 CEP19 MAP6D1 ZNF561-AS1 ATG2B OSCP1 SLC26A4 TFDP1 IQUB ARMC1 MBTPS2 FLJ37035 MZT1 CHST5 LOC100130705 NDE1 SKA2 CPSF3 SLC25A37 ZSCAN30 MARCHF9 LOC283038 DDX47
ZFAND1 TMEM50B DCTN6 LRRCC1 SNORA50A ZNF839 ELK4 NSG1 UHRF2 TERF1 FAR1 SBSPON ENTPD4 CUEDC2 SLC44A2 SMURF2 LSM5 ZBED11 ATRAID CHURC1-FNTB INTS9 KMT5A SLC5A2 B3GNT4 PPP2R2A
RBAKDN FBXL20 IFT57 ATP6V0A2 CBY3 ARB2A GTPBP1 CHMP7 PRKACA KDM4D DIABLO PAIP2 ZNF699 RUSF1 ZNF25 HMGN1 DGUOK ARL6IP1 KCND1 PPP2R3B FOXJ2 NHS COX15 NUCKS1 CFAP61
ZCRB1 ELOC TMEM50A PPHLN1 RMDN1 LOC100129033 SENP8 ICA1 PAQR8 CCDC90B SLC15A4 EIF1AX HP1BP3 CAPS2 CDKN2D CNOT8 PDE7A SLC41A3 BBS12 SARAF TECPR2 DNAL1 TIGD4 ADIPOR1 ZNF395
PGLS CAMK1D RIMKLB TPI1P2 ESR2 CAB39 CERS5 CDKN1B LEPROTL1 LAP3 MICOS10 EIF2B1 AEBP2 PROM2 BIN3 THAP5 PPP1CB ARL6IP6 ANK1 SEMA4F SCD5 RNF135 CNKSR1 ZNF664 FBXO36
ATP6V1B2 GFI1 SEMA4D FLJ23867 SH3BGR GSTZ1 NCOR2 MOB3B REPS2 HMGN2P46 CYP2U1 PITPNC1 RAP1GDS1 EPS15 HMMR CREBL2 PAAF1 ITGB2 NBPF3 SBNO1 ATL1 STMN1 LINC00663 PAN3 GRID2IP
UNC50 TRAPPC9 NSMCE1 SBK1 WRN RAB36 GRK3 MIR4321 CTNNBIP1 ZDHHC20 KRABD5 CDC42EP3 TTI2 IFT27 CPSF2 PLEKHG1 ZNF510 KLHL12 MAP3K10 RPS6KA5 RAD23A ATXN3 BEGAIN ANKRD6 VPS37B
TECTA ARMC9 ZNF497 HMGB2 SUB1 TMEM232 SAMD13 TMEM67 AMZ2 ANAPC10 C2orf81 TMX3 TBX1 F8 COLGALT2 LRRK1 ARMCX6 HSP90B1 SLC39A9 SLCO4A1-AS1 CTBP2 COMMD6 ASPHD2 LRFN4 RMI1
SDCCAG8 UBE2T CEP63 DHX40 RCOR2 PDP1 CD99P1 FAM43A LOC100506730 KCTD9 OSBPL5 RNF170 PDE6D RIC1 DZIP3 ARMCX3-AS1 GLT8D1 THBS4 CZIB PIGV BFAR ADNP2 CDIPTOSP M6PR ZNF627
LINC02878 TRABD2A L3MBTL3 TMEM121B ATP2C2 PIGN PSMD10 E2F5 REEP4 UBE2B SSR4P1 FRYL CLEC4A RBMX BPNT2 QSOX1 ZNF853 VIPAS39 TCTN2 PSMG3-AS1 CASTOR1 PPP2CB ITGA9 NCAPG LOC100506679
TRMT1L DYRK4 ZNF250 ATP5PF HIVEP3 PRRT1 C22orf23 TIMMDC1 CFAP53 SYF2 TBC1D10B COTL1 NLRC3 C21orf91-OT1 PDE4B ZNF638 BTF3L4 TPT1-AS1 LINC00467 FLJ21408 IL17RD EXOC1 FZD2 RWDD2B LINC00339
PI4K2B ATP6V1B1 CBX3P2 PCAT6 RO60 RSF1 LARP7 SLC30A4 ADARB1 PIANP SMIM19 YIPF4 FBRS RAB2A PRKAR1A CGAS CPT2 GET1 RGL2 RNF169 PBK TFEB SCOC DYRK1A RASD2
NEK7 RFESD LOC100129534 TXNDC12 G6PC3 LINC03124 INTS10 WASF2 CNOT11 PLCB4 ZNF652 FBXO24 DCAKD UCHL5 ISCA2 CKAP2 OXCT1 ZNF141 R3HCC1 ANKRD13A NUDT18 CDK2AP1 DNAJC21 MOB1B LINC00999
SOCS2 SLAIN2 CD47 ABI3BP TMEM87B HLCS TMEM231 ATF6 BTG3 CEP70 EDEM3 CPNE3 TXNL4A NUDCD2 KAT6A LOC283887 NOTCH4 IRF2BPL CFAP97 NETO2 PLEKHA2 CNIH3 PPM1K TTLL1 CFAP70
LRRC8C CA13 MYO9A ADCK2 ZDHHC13 PTPRA ZBTB25 MEI1 CENPH GASK1B CDC73 SIKE1 ADAM32 ZFP90 AK8 LOC81691 DICER1-AS1 MATN1 LCA5 WDR31 SUPT3H NAV1 SPCS3 PIGX SEPTIN7
RBPJ WBP4 RPS6KA2 DNAJC16 VASH1 SNRNP35 CBR4 SUMO2 CLDND1 COPG2 NMRAL1 ATP2A1 RETREG1 GPR156 TRERF1 DCAF7 PLAA ARMCX3 SIMC1 RNF125 MIR1244-2 APBA1 COMMD1 ZNF554 PTTG1
GINM1 SPACA9 TBC1D5 ELP3 SPA17 CLBA1 TTC39B MDH1 FDFT1 AMZ2P1 ZNF517 AK9 FLYWCH2 TRIP11 FAM76A FBXO15 CDK18 KRCC1 SLC23A2 MIPEPP3 C11orf65 STING1 TPR ARHGAP10 DTD1
RSBN1 ABHD16A LOC100130027 AZIN2 OGFRL1 PARP6 TP73 RNF145 POLE FAM86FP CEP350
